Category: Stress response: pathogen: other
Species: Caenorhabditis elegans
Database: WormCat

Genes (96):
B0024.4, bre-1, bre-5, C17H12.6, C18E9.9, C25D7.5, C28H8.5, C33H5.13, C34F6.11, C34H4.1, C39H7.4, C42D8.1, C47E8.11, C50F4.9, clc-19, cld-9, cpr-3, D2007.1, dct-17, dct-5, dod-19, dod-24, drd-50, F01D5.1, F01D5.5,
F08F3.4, F08G2.5, F11D11.3, F13A7.11, F16H6.10, F18G5.6, F18H3.4, F20G2.5, F22H10.2, F26F12.5, F35E12.6, F40A3.1, F41C3.8, F47B8.4, F53A9.6, F53A9.8, F54B11.11, F54D5.4, F59A7.2, fbxc-58, fdr-1, fip-4, fipr-1, fipr-2, ger-1,
gpla-1, gst-13, H20E11.3, hpo-11, hpo-2, hpo-26, hpo-30, hpo-31, hpo-33, hpo-35, hpo-6, hrg-3, ikb-1, ilys-2, irg-1, irg-2, irg-3, irg-5, irg-8, K04A8.1, M04C3.2, mab-31, math-38, nspg-10, pals-5,
PDB1.1, pigk-1, prx-11, skpo-1, spcs-2, ssp-37, T07C4.3, T19D12.4, T25D10.1, thn-1, thn-2, tsp-1, ttr-21, txt-9, W02G9.4, Y17G7B.8, Y41C4A.8, Y43C5A.3, ZK1055.7, ZK1320.2, ZK228.4
